Microphthalmos
Homo sapiens, DisGeNET, all sources

UMLS: C0026010
Class: Congenital Abnormality

Score 0.3 or more (12):
PRSS56, MFRP, PITX3, STRA6, TMEM98, HMX1, ERCC6, HCCS, MYRF, BEST1, CRB1, KMT2D

Score 0.1 to 0.3 (206):
GJA8, ARHGAP6, MID1, MITF, OTX2, SOX2, RALBP1, STAU2, VSX2, PAX6, ALDH1A3, BMP4, FOXE3, BCOR, SIX6, RARB, GDF6, NAA10, MAB21L2, RAX, TENM3, COL4A1, COX7B, GLI2, LRP5,
PAX2, RBP4, SHH, TFAP2A, ALX1, ZEB2, VAX1, CHD7, SALL4, PORCN, ALX3, ARVCF, FOXL2, BRCA1, BRCA2, BUB1, BUB1B, CENPF, COMT, CRYGC, DAG1, DPYD, DYRK1A, ERCC1, ERCC2,
ERCC3, ERCC4, ERCC5, FANCA, FANCC, FANCD2, FANCE, FANCB, FANCF, FANCG, FKTN, FGF3, FGFR1, GJA1, GLI3, GP1BB, HMGB3, HRAS, RBPJ, KIF11, KRAS, ALDH6A1, NDP, NHS, NOTCH1,
NRAS, OCRL, PDE6D, PEX6, PEX7, PHYH, PIK3CA, PPP2R1A, PTCH1, RAD51, RAD51C, RB1, RBBP8, RREB1, SALL1, SIX3, SMO, TBX1, TBX15, TCOF1, HIRA, TYR, UFD1, WNT3, WNT7B,
XRCC2, IKBKG, PTCH2, CTDP1, BUB3, LARGE1, TRIP13, RECQL4, POLR1C, GDF3, SEC24C, CEP57, SEMA3E, KIF14, HDAC6, RXYLT1, YAP1, MAD2L2, POMT1, EBP, TBR1, PLK4, MAPRE2, B4GAT1, RAB3GAP1,
RAB18, RPGRIP1L, SMCHD1, GRIP1, PIGN, RAB3GAP2, SIN3A, SH2B1, PHGDH, B9D1, INTU, TUBGCP4, UBE2T, GMPPB, POMT2, SLC25A24, DONSON, WDPCP, POLR1D, TMEM216, DACT1, MBTPS2, SUFU, NDUFB11, MAGEL2,
DLL4, MKS1, FANCL, RFWD3, CEP55, SETD5, FANCI, POMGNT1, OSGEP, SMG9, RPGRIP1, ARHGAP31, CC2D2A, DOCK6, FANCM, ALX4, PIEZO2, FAM111A, SMOC1, XYLT2, TMEM237, FKRP, TMEM231, TBL1XR1, PALB2,
CSPP1, TCTN2, FRAS1, CEP290, B9D2, BRIP1, POMK, TMEM107, SLX4, POMGNT2, WDR73, TUBGCP6, TMEM67, SYCE1, C12orf57, TBC1D20, B3GALNT2, CEP120, ESCO2, VPS13B, FREM1, TUBB, HYLS1, ATOH7, JMJD1C,
EOGT, FFAR4, RSPO2, FREM2, KIF7, CRPPA

Score below 0.1, mostly text-mined (119):
- TFE3 (transcription factor binding to IGHM enhancer 3)
- TYRP1 (tyrosinase related protein 1)
- TFEB (transcription factor EB)
- MLANA (melan-A)
- POU3F2 (POU class 3 homeobox 2)
- RANBP2 (RAN binding protein 2)
- ACTB (actin beta)
- ARSD (arylsulfatase D)
- BRAF (B-Raf proto-oncogene, serine/threonine kinase)
- CD38 (CD38 molecule)
- CRYBA4 (crystallin beta A4)
- CTSK (cathepsin K)
- DCT (dopachrome tautomerase)
- DES (desmin)
- KIT (KIT proto-oncogene, receptor tyrosine kinase)
- MME (membrane metalloendopeptidase)
- POMC (proopiomelanocortin)
- PRSS1 (serine protease 1)
- S100A1 (S100 calcium binding protein A1)
- S100B (S100 calcium binding protein B)
- TRP-AGG2-5 (tRNA-Pro (anticodon AGG) 2-5)
- TRPC1 (transient receptor potential cation channel subfamily C member 1)
- PXDN (peroxidasin)
- PQBP1 (polyglutamine binding protein 1)
- TFEC (transcription factor EC)
- MYRF (myelin regulatory factor)
- SOX6 (SRY-box transcription factor 6)
- RTL1 (retrotransposon Gag like 1)
- AIC (Aicardi syndrome)
- ANPEP (alanyl aminopeptidase, membrane)
- APRT (adenine phosphoribosyltransferase)
- ATF4 (activating transcription factor 4)
- ATR (ATR checkpoint kinase)
- BCL2 (BCL2 apoptosis regulator)
- C3AR1 (complement C3a receptor 1)
- CDK2 (cyclin dependent kinase 2)
- CDK4 (cyclin dependent kinase 4)
- CDKN1B (cyclin dependent kinase inhibitor 1B)
- CRYAA (crystallin alpha A)
- CRYBB1 (crystallin beta B1)
- CRYBB2 (crystallin beta B2)
- CTNNB1 (catenin beta 1)
- CYP1B1 (cytochrome P450 family 1 subfamily B member 1)
- DAPK3 (death associated protein kinase 3)
- DSC3 (desmocollin 3)
- E2F1 (E2F transcription factor 1)
- E2F2 (E2F transcription factor 2)
- E2F4 (E2F transcription factor 4)
- EGR1 (early growth response 1)
- FGF2 (fibroblast growth factor 2)
- FH (fumarate hydratase)
- MTOR (mechanistic target of rapamycin kinase)
- GATA3 (GATA binding protein 3)
- GJA3 (gap junction protein alpha 3)
- GLI1 (GLI family zinc finger 1)
- HGF (hepatocyte growth factor)
- HTC2 (hypertrichosis 2 (generalized, congenital))
- LIM2 (lens intrinsic membrane protein 2)
- LRP4 (LDL receptor related protein 4)
- NAA10 (N-alpha-acetyltransferase 10, NatA catalytic subunit)
- MDM2 (MDM2 proto-oncogene)
- MEIS1 (Meis homeobox 1)
- MET (MET proto-oncogene, receptor tyrosine kinase)
- MFAP1 (microfibril associated protein 1)
- TRPM1 (transient receptor potential cation channel subfamily M member 1)
- MMP2 (matrix metallopeptidase 2)
- MMP9 (matrix metallopeptidase 9)
- CITED1 (Cbp/p300 interacting transactivator with ED-rich tail 1)
- MSX2 (msh homeobox 2)
- MYO10 (myosin X)
- NEO1 (neogenin 1)
- NFE2L1 (NFE2 like bZIP transcription factor 1)
- PAX3 (paired box 3)
- SERPINF1 (serpin family F member 1)
- MAPK10 (mitogen-activated protein kinase 10)
- RAB27A (RAB27A, member RAS oncogene family)
- PMEL (premelanosome protein)
- SMARCA4 (SWI/SNF related BAF chromatin remodeling complex subunit ATPase 4)
- SOX11 (SRY-box transcription factor 11)
- SYP (synaptophysin)
- ZEB1 (zinc finger E-box binding homeobox 1)
- NR2E1 (nuclear receptor subfamily 2 group E member 1)
- TNF (tumor necrosis factor)
- TP53 (tumor protein p53)
- TRP-AGG2-6 (tRNA-Pro (anticodon AGG) 2-6)
- USF1 (upstream transcription factor 1)
- WNT1 (Wnt family member 1)
- TUBA1A (tubulin alpha 1a)
- FZD5 (frizzled class receptor 5)
- MCOP1 (microphthalmia, autosomal recessive)
- MCOPCT1 (cataract, congenital, with microphthalmia)
- FZD1 (frizzled class receptor 1)
- BFSP2 (beaded filament structural protein 2)
- SNX3 (sorting nexin 3)
- IPO13 (importin 13)
- MFN2 (mitofusin 2)
- ABCB6 (ATP binding cassette subfamily B member 6 (LAN blood group))
- RASGRP1 (RAS guanyl releasing protein 1)
- TENM1 (teneurin transmembrane protein 1)
- CNKSR1 (connector enhancer of kinase suppressor of Ras 1)
- GPNMB (glycoprotein nmb)
- CIB1 (calcium and integrin binding 1)
- YME1L1 (YME1 like 1 ATPase)
- AIPL1 (AIP like 1 HSP90 co-chaperone)
- SOX8 (SRY-box transcription factor 8)
- ZNF219 (zinc finger protein 219)
- CRIM1 (cysteine rich transmembrane BMP regulator 1)
- TMX3 (thioredoxin related transmembrane protein 3)
- CDK5RAP2 (CDK5 regulatory subunit associated protein 2)
- PNPLA2 (patatin like domain 2, triacylglycerol lipase)
- GOLPH3 (golgi phosphoprotein 3)
- ZNRF3 (zinc and ring finger 3)
- ZGPAT (zinc finger CCCH-type and G-patch domain containing)
- DSEL (dermatan sulfate epimerase like)
- OLFM2 (olfactomedin 2)
- APCDD1 (APC down-regulated 1)
- RBM24 (RNA binding motif protein 24)
- MIR143 (microRNA 143)
- MIR508 (microRNA 508)
